Organism: Homo sapiens
Source: DGIdb

Targets (9):
- PPARD (peroxisome proliferator activated receptor delta): DTC
- TP53 (tumor protein p53): DTC
- NR1H4 (nuclear receptor subfamily 1 group H member 4): DTC
- ESR1 (estrogen receptor 1): DTC
- NR3C1 (nuclear receptor subfamily 3 group C member 1): DTC
- NFKB1 (nuclear factor kappa B subunit 1): DTC
- VDR (vitamin D receptor): DTC
- PPARG (peroxisome proliferator activated receptor gamma): DTC
- THRB (thyroid hormone receptor beta): DTC

Compound: OCHRATOXIN A
